Organism: Homo sapiens
Source: Probes & Drugs

Targets (4):
- ACVR1B (activin A receptor type 1B): inhibitor; biochemical pActivity 6.06
- COQ8A (coenzyme Q8A): inhibitor; biochemical pActivity 6.17
- NQO2 (N-ribosyldihydronicotinamide:quinone dehydrogenase 2): inhibitor; biochemical pActivity 6.11
- TGFBR1 (transforming growth factor beta receptor 1): inhibitor; biochemical pActivity 6.58

Compound: GW693028X
